SP-13786
Homo sapiens, Probes & Drugs

Targets (5):
- DPP8 (dipeptidyl peptidase 8): biochemical pActivity 5.33
- DPP9 (dipeptidyl peptidase 9): biochemical pActivity 4.9
- FAP (fibroblast activation protein alpha): biochemical pActivity 8.48; cellular pActivity 8.01
- PITRM1 (pitrilysin metallopeptidase 1): biochemical pActivity 5.26
- PREP (prolyl endopeptidase): biochemical pActivity 5.75; cellular pActivity 5.75
